# sphingolipid intramembrane carrier activity

Organism: Xenopus tropicalis
Source: Gene Ontology annotations
Aspect: molecular function
Evidence codes: IBA biological aspect of ancestor; ISS sequence or structural similarity

Enables the directed movement of sphingolipids into, out of or within a cell, or between cells. Sphingolipids are a class of lipids containing the long-chain amine diol sphingosine or a closely related base (a sphingoid).

Genes annotated directly (2):
- mfsd2b (major facilitator superfamily domain-containing protein 2b): enables, ISS; IBA
- spns2 (spinster homolog 2): enables, ISS; IBA

Further genes annotated to more specific terms (1):
atp10b

Identifier: GO:0046624
Parent terms: is a intramembrane lipid carrier activity
Child terms with annotated genes: glycosylceramide flippase activity (1)
